Organism: Homo sapiens
Source: Harmonizome dataset CTD Gene-Disease Associations
Set type: disease
Association: gene-disease associations by manual literature curation
Measurement: association by literature curation

Genes (24):
- TNF (tumor necrosis factor)
- FOS (Fos proto-oncogene, AP-1 transcription factor subunit)
- REN (renin)
- IL1B (interleukin 1 beta)
- NPPB (natriuretic peptide B)
- VEGFA (vascular endothelial growth factor A)
- IL6 (interleukin 6)
- BAX (BCL2 associated X, apoptosis regulator)
- ICAM1 (intercellular adhesion molecule 1)
- CCL2 (C-C motif chemokine ligand 2)
- NPPA (natriuretic peptide A)
- MAPK3 (mitogen-activated protein kinase 3)
- EDN1 (endothelin 1)
- MAPK1 (mitogen-activated protein kinase 1)
- CRH (corticotropin releasing hormone)
- TGFB2 (transforming growth factor beta 2)
- BCL2 (BCL2 apoptosis regulator)
- TGFB1 (transforming growth factor beta 1)
- CASP3 (caspase 3)
- HMOX1 (heme oxygenase 1)
- JUN (Jun proto-oncogene, AP-1 transcription factor subunit)
- AGT (angiotensinogen)
- LTBR (lymphotoxin beta receptor)
- NOS3 (nitric oxide synthase 3)

Set: Mitral Valve Insufficiency
Link: http://ctdbase.org/detail.go?type=disease&acc=MESH:D008944
